Gene set: cellular respiration (GO:0045333)
Species: Caenorhabditis elegans
Database: WormEnrichr library Coexpression Predicted GO Biological Process 2018
Set type: genes predicted for the term from their co-expression with genes already linked to it

Genes (200):
mrps-9, daf-31, nuo-4, rpl-14, rol-6, mlc-2, nduf-9, ubq-2, cox-15, acox-1.2, dhcr-24, spg-7, cyn-3, cpz-2, mppb-1, csq-1, mans-2, rps-15, nuo-1, gsto-1, F09E5.3, mai-2, dpyd-1, rpl-6, bas-1,
rpl-35, daf-22, pgk-1, asg-2, ndub-3, cri-3, grd-5, rps-7, aldo-1, gsy-1, let-754, strt-10, C14B9.10, C45E5.1, col-128, gly-5, lon-8, ddl-3, mppa-1, zip-3, tufm-2, vha-6, mrpl-11, rps-8, coq-5,
apy-1, alp-1, nhx-2, ndua-7, haao-1, sptl-1, mlc-1, dpy-13, vha-16, fars-3, elo-6, eelo-2, tmem-135, nduf-6, lon-3, cyc-1, K12H4.7, T16G12.1, sqt-2, ctsa-3.1, abce-1, manf-1, slc-36.2, hrg-7, srf-3,
pfn-2, cpr-8, nuo-5, inx-16, bckd-1B, pas-7, elo-1, R102.4, ctsa-4.1, asp-2, tnt-2, mrpl-47, F40A3.3, pcp-1, gsnl-1, zipt-13, ech-7, adt-2, amt-4, mrpl-41, F56F10.1, prdh-1, dpm-1, mrps-18B, timm-23,
rpl-22, ndus-8, oatr-1, F32H5.1, tin-13, ldp-1, har-1, rps-23, bcat-1, sdhd-1, got-1.2, act-5, mrpl-39, umps-1, ech-5, wah-1, pcp-2, sqt-1, abhd-3.2, ZC434.9, pmt-2, B0250.5, rpsa-1, unc-27, fars-1,
haf-4, nduv-2, vha-20, rpl-24, sod-2, rhr-1, phb-1, rps-9, rps-4, nduf-7, nspg-6, ndab-1, acaa-2, timm-17B.1, dpy-5, Y32F6A.4, coq-8, T02H6.11, pcp-4, rpl-31, mrps-15, mrps-17, ctsa-2, gfm-1, ndab-2,
mdh-1, acox-1.4, hpd-1, tpi-1, mtss-1, rpl-15, gta-1, AC3.5, F58F12.1, cpr-5, rpl-34, Y7A5A.1, elo-5, pcp-3, spl-1, gas-1, asb-2, dpy-8, haf-9, cyc-2.1, cept-1, rpl-17, rps-27A, rpl-26, mrpl-2,
Y47G6A.19, hrg-4, mrps-12, etfa-1, rps-19, elo-2, vha-4, T02G5.7, rps-3, gpd-2, hpo-8, R07E3.1, hsp-60, mev-1, C18B2.5, rps-5, atad-3, kat-1, tufm-1, T27E9.2, rps-14, nas-37, rps-10, aat-6, haf-6
